# PE(20:5(5Z,8Z,11Z,14Z,17Z)/18:2(9Z,12Z))

Organism: Homo sapiens
Source: Harmonizome dataset HMDB Metabolites of Enzymes
Set type: metabolite
Association: protein-metabolite associations by manual literature curation
Measurement: association by literature curation

Genes (42):
- ABHD4 (abhydrolase domain containing 4, N-acyl phospholipase B)
- ATP10A (ATPase phospholipid transporting 10A (putative))
- ATP10B (ATPase phospholipid transporting 10B (putative))
- ATP10D (ATPase phospholipid transporting 10D (putative))
- ATP11A (ATPase phospholipid transporting 11A)
- ATP11B (ATPase phospholipid transporting 11B (putative))
- ATP11C (ATPase phospholipid transporting 11C (ATP11C blood group))
- ATP8A1 (ATPase phospholipid transporting 8A1)
- ATP8A2 (ATPase phospholipid transporting 8A2)
- ATP8B1 (ATPase phospholipid transporting 8B1)
- ATP8B2 (ATPase phospholipid transporting 8B2)
- ATP8B3 (ATPase phospholipid transporting 8B3)
- ATP8B4 (ATPase phospholipid transporting 8B4 (putative))
- ATP9A (ATPase phospholipid transporting 9A)
- CEPT1 (choline/ethanolamine phosphotransferase 1)
- NAPEPLD (N-acyl phosphatidylethanolamine phospholipase D)
- PEBP1 (phosphatidylethanolamine binding protein 1)
- PEBP4 (phosphatidylethanolamine binding protein 4)
- PEMT (phosphatidylethanolamine N-methyltransferase)
- PISD (phosphatidylserine decarboxylase)
- PLA2G10 (phospholipase A2 group X)
- PLA2G12B (phospholipase A2 group XIIB)
- PLA2G1B (phospholipase A2 group IB)
- PLA2G2D (phospholipase A2 group IID)
- PLA2G2E (phospholipase A2 group IIE)
- PLA2G2F (phospholipase A2 group IIF)
- PLA2G3 (phospholipase A2 group III)
- PLA2G4A (phospholipase A2 group IVA)
- PLA2G4B (phospholipase A2 group IVB)
- PLA2G5 (phospholipase A2 group V)
- PLA2G6 (phospholipase A2 group VI)
- PLD1 (phospholipase D1)
- PLD2 (phospholipase D2)
- PLD3 (phospholipase D family member 3)
- PLD4 (phospholipase D family member 4)
- PLSCR1 (phospholipid scramblase 1)
- PLSCR2 (phospholipid scramblase 2)
- PLSCR3 (phospholipid scramblase 3)
- PLSCR4 (phospholipid scramblase 4)
- PLSCR5 (phospholipid scramblase family member 5)
- PLTP (phospholipid transfer protein)
- SELENOI (selenoprotein I)

Link: http://www.hmdb.ca/metabolites/HMDB09456
